Organism: Drosophila melanogaster
Source: Alliance of Genome Resources curated wild-type expression

Genes expressed here (17):
- ara (araucan): (embryonic stage 13, in situ reporter) PMID:10952895
- en (engrailed): (embryonic stage 16, in situ reporter) PMID:16155187; (embryonic stage 14, in situ reporter) PMID:16155187; 2 more
- Rfx (Rfx): (embryonic stage 11, RNA in situ) PMID:10767550; (embryonic stage 10, RNA in situ) PMID:10767550
- Awh (Arrowhead): (embryonic stage 11, RNA in situ) PMID:23383144; (embryonic stage 13, RNA in situ) PMID:23383144
- ap (apterous): (embryonic stage 11, in situ reporter) PMID:21179520
- disco (disconnected): (embryonic stage 11, RNA in situ) PMID:12324960
- Con (Connectin): (embryonic stage 12, RNA in situ) PMID:1363542; (embryonic stage 11, RNA in situ) PMID:1363542
- skl (sickle): (embryonic stage 14, RNA in situ) PMID:20018403; (embryonic stage 13, RNA in situ) PMID:20018403
- CCHa2-R (CCHamide-2 receptor): (embryonic stage 16, RNA in situ) PMID:23010511; (embryonic stage 17, RNA in situ) PMID:23010511
- FMRFaR (FMRFamide Receptor): (embryonic stage 17, RNA in situ) PMID:23010511; (embryonic stage 16, RNA in situ) PMID:23010511
- caup (caupolican): (embryonic stage 13, in situ reporter) PMID:10952895
- Lk (Leucokinin): (embryonic stage 17, RNA in situ) PMID:23010511; (embryonic stage 16, RNA in situ) PMID:23010511
- rpr (reaper): (embryonic stage 12, RNA in situ) PMID:12711543; (embryonic stage 11, RNA in situ) PMID:12711543
- bbg (big bang): (embryonic stage 17, immunohistochemistry) PMID:16423565; (embryonic stage 16, RNA in situ) PMID:16423565; 2 more
- foxo (forkhead box, sub-group O): (embryonic stage 16, RNA in situ) PMID:14745961; (dorsal closure stage, RNA in situ) PMID:14745961; 5 more
- Sdb (SAXO downstream of blistered): (embryonic stage, RNA in situ) PMID:20018403
- pnr (pannier): (embryonic stage 13, RNA in situ) PMID:10952895

Further genes annotated to more specific terms (39):
- abd-A (abdominal A)
- Abd-B (Abdominal B)
- al (aristaless)
- Antp (Antennapedia)
- ato (atonal)
- cato (cousin of atonal)
- CCAP-R (Crustacean cardioactive peptide receptor)
- Dh31 (Diuretic hormone 31)
- Dh44 (Diuretic hormone 44)
- dila (dilatory)
- Dnaaf4 (Dynein axonemal assembly factor 4)
- e (ebony)
- ems (empty spiracles)
- eve (even skipped)
- ham (hamlet)
- insc (inscuteable)
- jing (jing)
- kn (knot)
- lncRNA:iab8 (long non-coding RNA:iab8)
- mir-iab-4 (mir-iab-4 stem loop)
- mir-iab-8 (mir-iab-8 stem loop)
- mthl3 (methuselah-like 3)
- nau (nautilus)
- nub (nubbin)
- pdm2 (POU domain protein 2)
- pnt (pointed)
- Poxm (Pox meso)
- rho (rhomboid)
- salm (spalt major)
- sc (scute)
- sca (scabrous)
- sens (senseless)
- slou (slouch)
- sna (snail)
- Ten-a (Tenascin accessory)
- tsh (teashirt)
- Ubx (Ultrabithorax)
- unpg (unplugged)
- Wnt2 (Wnt oncogene analog 2)

Structure: embryonic abdominal segment
Metameric subdivision of the embryonic abdomen.
Identifier: FBbt:00000172
Parent terms: is a abdominal segment; is a embryonic segment; part of embryonic abdomen
Child terms with annotated genes: abdominal tracheal primordium (1); embryonic abdominal neuromere (4); embryonic abdominal dorsal sensory organ precursor cluster (2); embryonic abdominal lateral sensory organ precursor cluster (16); embryonic abdominal ventral sensory organ precursor cluster group (1); embryonic terminal segment (11); embryonic anterior abdominal segment (15); abdominal ventral acute muscle 1 founder cell (2); abdominal ventral acute muscle 2 founder cell (2); abdominal ventral acute muscle 3 founder cell (2); abdominal dorsal oblique muscle 3 founder cell (4); abdominal lateral oblique muscle 1 founder cell (2); abdominal dorsal transverse muscle 1 founder cell (5); abdominal ventral transverse muscle 1 founder cell (1)
